Gene list: Inflammasomes
Species: Homo sapiens
Database: Harmonizome dataset Reactome Pathways 2014
Link: http://www.reactome.org/PathwayBrowser/#/R-HSA-622312
Set type: pathway

Genes (17):
NLRP3, PANX1, PSTPIP1, APP, TXNIP, CASP1, NLRC4, AIM2, PYCARD, TXN, P2RX7, BCL2L1, NLRP1, SUGT1, HSP90AB1, MEFV, BCL2
